Organism: Homo sapiens
Source: ChEA3 tissue library, breast
Content: genes co-expressed with the factor in samples of this tissue

Co-expressed genes (300):
SRCAP PPP6R1 ZNF276 CREBBP KMT2D KMT2A POLR2J2 CICP14 POLR2J3 RAI1 KMT2B GMIP HCFC1 RP11-384K6.6 SPEN SPDYE1 NUTF2P6 ATN1 CTD-2021A8.3 PPRC1 SPDYE3 CTB-52I2.3 CABIN1 USP36 RP3-388M5.8
RNF31 SRRM2 MNT ZNF609 MED12 INTS1 MAU2 NCOR2 PHLDB3 PRR12 FAM157A ZNF76 ARID1A SAMD4B SNAPC4 RP11-455J15.1 INCA1 SF1 ZMIZ2 RP11-274B21.2 RP11-109N23.6 RP11-7G12.2 PCNX3 RPL7P52 CTC-459F4.7
GGA1 AC097359.2 PRRC2C SPDYE16 GPATCH8 CCNL2P1 MAST2 SLC25A1P3 LINC00265-3P AC079781.8 EIF4E2P1 RP11-750I4.2 RP11-109N23.1 RP11-419N10.5 SLAMF6P1 RFPL4AP5 MTCL1P1 RP13-225O21.5 RP11-346J10.2 CEACAMP1 ARAFP1 RPL7L1P7 CTB-83J4.3 NUTF2P2 ARHGAP9
MLN RP11-101E5.2 TNRC18 RPSAP6 RP11-149P14.1 VWA2 RP11-524L6.3 AC009892.5 RP11-529O20.2 RP11-467P22.5 AC079325.5 DUSP12P1 SLC2AXP1 RP11-104D21.1 IGHVII-51-2 OR4C15 OR4B2P HCG19P RP11-107P7.2 CER1 RETREG2 CEP170B SMIM23 BCS1L POLD2P1
GOLGA8UP IL17A RP11-612J15.3 CRYGA TRBV5-8 TFAP2E SSU72L3 CTD-2230M5.3 ZC3H3 ILF3 PSMA8 VN1R34P AC024082.3 RP11-206L10.2 CDRT15P5 AC007253.1 EIF4BP1 TRBV12-2 EP300 PTPN23 UBL5P3 CENPVL3 RIN3 BEND3 EEF1GP6
ZNF646 FAM86GP SYMPK ADAM20 RP11-60C6.5 UTF1 OR4A13P ZC3H4 HMGN2P41 RP11-588H23.5 ACTN4P1 SLC25A1P1 CTB-47B8.5 OR1AA1P NEURL4 LRCH4 PRSS44P RP11-82K18.2 KRT16P1 ANKRD34B FOXS1 SMPD4 CAPN15 MGRN1 NOS2P2
BRD7P5 POM121C IFNL3P1 RP11-448N11.1 MT-ND5 TPMTP4 AC105052.1 RP11-61D1.3 SSU72L4 AC008984.5 PHRF1 PPP1R10 SIPA1L3 RP11-713P14.1 ASB16 ATP13A1 RREB1 RTL3 SHANK2 ZNF785 OR2A15P HNRNPA1P45 RP11-185N2.1 MMP25 CST8
TRRAP SGSM2 TTLL4 DEFB135 BICRA RP11-983C2.1 RP11-701B6.1 PRSS45P MRPL51P2 KRTAP13-5P NUP214 AL591704.9 DGKZ ELK1 PKD1P1 UNC93A PKD1P6 YLPM1 SCAF4 SPATA31A6 PRRC2A FERD3L OR52E3P ZNF592 INSYN2B
JUND SETD1B EHMT2 FBXO46 AKAP14 RP11-1212A22.1 TTC24 RP11-479F13.1 KRT8P1 RPL21P8 CCDC97 PACS1 PDPK2P GUSBP8 CTC-457E21.4 APLNR ELOCP23 VN1R8P ADGRL1 RP11-241N4.2 KNDC1 RP11-524L6.2 RP5-890O15.3 RP11-493E3.2 RP11-656A10.1
CTD-2526L21.2 RPS15AP34 RBMX2P1 CTC-457E21.5 OR4F8P CPXCR1 XIRP1 OR2J4P PNPT1P1 CAMTA2 OR10G9 POGZ INTS3 NTF6G CUL9 TNK2 UNK RP11-25J3.2 RP11-744K17.3 SELENOO RP11-229P13.27 RP11-1259L22.2 RP11-169D4.3 TNRC6C TIMP4
AC083760.1 CNNM3 PAICSP5 OPRL1 SMARCA4 ATXN2L SLC19A1 RBMXP2 CPSF1 TUB MLLT6 DEFA11P FBRSL1 XRCC3 ZNF710 ACIN1 RP11-795H16.2 ARL2BPP4 WDR24 IGHV8-51-1 RP11-40H20.5 KRT18P60 MROH1 RP11-98L5.4 POM121
NPM1P28 KRT16P3 NBEAL2 RP11-476B13.2 TOP3B KCTD13 ATP5PBP2 OR4C16 FAAP100 TAF6 PKD1 CH17-60O17.1 RTEL1-TNFRSF6B DHX34 PPARD OR5AO1P CHERP BIN2P2 CXXC1P1 CNKSR1 XXBAC-BPGBPG34I8.1 ACP7 DOT1L PPP1R2C ZNF384

Transcription factor: ZNF142 (zinc finger protein 142)
